Transcription factor: BARHL1 (BarH like homeobox 1)
Species: Homo sapiens
Database: ChEA3 tissue library, other lower GI
Content: genes co-expressed with the factor in samples of this tissue

Co-expressed genes (300):
RP11-1180F24.3, AC023347.2, OR2V1, CTD-2526L21.3, KRTAP10-13P, KRT35, RP11-216P6.2, LCE1B, RP11-583F24.7, CEACAMP9, RP11-321C24.4, FTLP17, MTHFD2P3, OR7E10P, AC092628.3, AP000648.3, GTF2F2P2, OR5F2P, RP11-45D17.1, RP5-937E21.1, RPL31P59, RP11-79C23.1, ZACNP1, AC004899.3, KRT34,
RP11-294L11.1, AP002414.1, CTD-2008O4.1, RP11-726G23.10, CTD-3066C23.1, RP11-215G15.4, UBL4B, HMGB1P12, RP11-206L10.17, CXorf51A, MARCHF4, NENFP2, RP11-137N23.1, RP1-149A16.16, RP5-991C6.2, TRBJ2-6, KRTAP20-2, CTD-2224J9.4, RP4-551E13.2, C20orf173, USP17L12, OR4A15, ALDOAP2, RP3-336K20__B.2, RP11-1113L8.2,
OR11H3P, RP11-93I21.2, RP11-955H22.4, USP17L21, RP11-730A19.9, FOLR3, RP11-310A13.2, OR10AH1P, OR4F4, RP11-175G14.2, IFNWP2, NPVF, PSG10P, ACTRT2, RP11-348H3.5, RP11-255A11.4, OR1F2P, AC068042.1, S100A5, IFNA14, CTD-2200P10.1, OR2S1P, ULBP2, AC004231.7, RP11-864G5.7,
RP11-959I15.1, CITED2, TRBJ2-2P, KRTAP9-4, DEFB135, VAT1L, OR4C10P, KRT33B, RP11-1100L3.4, TIMP2, PRELP, RP11-208G20.2, ARHGAP23, LOXL2, MMP14, LOX, PDCD1LG2, GJA3, CTD-2319I12.9, SELENON, FILIP1L, CALD1, FAM167A, CICP10, OR5J2,
RPL23AP45, RP11-336N8.1, NKX2-6, MTX1LP, RP11-1348G14.6, AFAP1, TP53I11, H1-9P, OR10AC1, FAM131C, NETO1, DKK3, RPL36P4, SCD, CTD-2503O16.3, HAUS4P1, AXL, RP11-548K12.3, RP11-411G2.1, EHD3, KCNU1, EEF1A1P41, MAGOH3P, PXDN, MTSS2,
PIP5K1C, AC113618.2, RIPPLY1, RP11-407N17.2, STC2, IL36A, GDF1, AC003005.4, AHCYP2, SPOCD1, PDGFRB, FAM124A, TPP1, PCDHGA4, RP11-96F8.1, TMEM161BP1, MMP2, RP11-756G12.1, BCL9L, EPAS1, PLBD2, PCDHGA12, FTL, RPLP1P13, UBE2Q2P9,
DIRC1, CTD-2319I12.3, BACE1, RPA2P2, MICAL2, OR4D2, RP11-670E13.3, ZNF37CP, ALDH1L2, SH3PXD2A, RNPS1P1, KLF18, SPATA45, RND3, HTR1B, RPL12P26, RAB11FIP5, RP11-403B2.3, AC013410.1, CTD-2228K2.2, MTHFD2P7, SLC16A2, GLIS2, YWHAQP6, PRMT5P1,
DRAM1, RPSAP73, AC000078.5, ANTXR1, KLHL38, VAX2, SLC1A5, FHL2, HLA-U, TGFBI, SERINC4, TNFRSF10D, MEIS3P2, RPL17P51, SNRPCP13, RPL31P57, CDK7P1, ACTN1, CLIP2, ITGA11, H3-4, NTF4, GABRA5, KRT3, LAMP1,
OR4F2P, THBS2, AC006960.5, YAP1P1, TRIM8, TRAM2, PCDHGA3, TTYH3, CYP2F2P, SYT11, MGAT5, SYPL2, NAV1, CD276, HS3ST3A1, MCCD1P2, OR6J1, CHAC1, NDST1, BCAR1P1, VTA1P1, FAM43A, VCL, SPOCK1, NCOR2,
MFAP4, IL20, TGFB1, OXTR, ANKRD52, SCN8A, PIGCP2, LAMA1, KRTAP2-4, SPATA19, ADM2, EPB41L1, C16orf90, NDUFA5P9, MYH9, FAM180A, ACTBL2, ZYX, RAI1, SPO11, MAP1LC3B, MKRN6P, RP11-989E6.13, RP11-740D6.3, FSCN1,
PIK3R2, SPMAP2L, IRX2-DT, SSC5D, TMEM89, CEMIP, UBE2I, LRP1, CDC42EP3, CRTC3, CBS, RAB3B, GPR176, F2R, RP11-178A10.3, KRTAP1-5, TEX261, GLI2, GREM1, REEP2, RANP5, FBLN5, UNC93B4, OR7E159P, EXT1,
RAI14, FADS2, ASS1P5, TXNP1, DPY19L2P5, ADAM19, HCN2, CH507-42P11.2, CACNG7, PCDHGB7, RP11-342M1.6, RP11-512N21.1, RP13-685P2.8, UBAP2L, TRBJ2-4, RP11-407A16.1, RP11-334E6.4, RPS26P15, AHRR, CAVIN1, SZRD1, PCDHGA11, RP11-639E23.1, MLLT1, WIZ
